Organism: Homo sapiens
Source: GenCC gene-disease validity submissions

Genes (1):
- CACNA2D4 (calcium voltage-gated channel auxiliary subunit alpha2delta 4): definitive (autosomal recessive, ClinGen) PMID:17033974 PMID:25356976

Disease: CACNA2D4-related retinopathy
Identifier: MONDO:0700244
